myeloid leukocyte mediated immunity
Homo sapiens, Harmonizome dataset GO Biological Process Annotations 2023

Any process involved in the carrying out of an immune response by a myeloid leukocyte. (Gene Ontology, GO_0002444)

Link: http://amigo.geneontology.org/amigo/term/GO_0002444
Set type: biological process
Association: gene-biological process associations from curated gene annotations
Measurement: association by literature curation

Genes (8):
SERPINB9 IRAK4 ADAM17 CARD9 KMT2E PLA2G1B ACE IL6
